Organism: Homo sapiens
Source: Probes & Drugs

Targets (5):
- PDE1B (phosphodiesterase 1B): biochemical pActivity 5.82
- ESR2 (estrogen receptor 2): modulator; biochemical pActivity 8.12; drug target
- ESR1 (estrogen receptor 1): modulator; biochemical pActivity 8.12; drug target
- PDE1A (phosphodiesterase 1A): biochemical pActivity 5.82
- PDE1C (phosphodiesterase 1C): biochemical pActivity 5.82

Compound: IDOXIFENE
